# RT11284

Organism: Homo sapiens
Source: Harmonizome dataset CCLE Cell Line Gene Expression Profiles
Set type: cell line
Association: gene-cell line associations by differential expression of gene across cell lines
Measurement: gene expression by microarray

High expression (136):
MMP12, USP31, BTBD16, LOC400940, FABP4, TACC3, INO80C, CLCA4, OR11A1, SNX31, OCLM, MTCP1, PLA2G2F, IVL, SUDS3, CASP14, PCED1B, CYP27C1, CAPNS2, FGFR3, OR2W1, HPR, IFNK, HSF2BP, THEM6,
TEX26-AS1, KRT36, POU2AF2, GLTP, GALNT1, VAPB, TMPRSS4, GK2, DKFZP434J0226, SLC41A3, SRGAP3, EPHB6, NIPAL4, NALCN, OSTF1, ITPRIPL2, MTUS2, MPRIP, LRPAP1, PCGF3, RYK, RTP1, SLC1A6, ADAM29, CBR3-AS1,
GJB6, USP47, GKN1, FSIP1, ZNF417, LOC146513, PACRGL, MCMDC2, MMRN2, UPK1B, NRG4, DUSP9, LGALS8, ZNF552, PXYLP1, KRT13, TGM5, LINC00477, TRAK1, MICALL1, ZNF440, ZNF846, SIM2, ACOXL, SPICE1,
DENR, GID8, CTDSPL, SAMD15, BCAT2, DTX4, TIAM1, SKP1, LINC00293, LRRC72, PDAP1, MPZL2, ZNF704, CALB1, SACK1A, HSD17B3, IL20RA, B9D1, CFAP184, C9, ABHD5, BMP3, CYP3A7, ALDH1L1, GPR87,
KCNJ15, LUZP2, FSHB, PDXK, VILL, WNT11, MS4A15, ZFP41, CFAP57, EVPL, CYP2B7P, LOC100505853, SLC29A3, S100P, CIMIP4, OXGR1, ABCC13, CTSH, BTBD10, CYP2B6, GAREM1, UMPS, SLC49A4, SMU1, BCAP31,
FSCB, TRMT44, CLEC12B, TMEM11, SACK1H, MMEL1, CIMAP2, PIGP, ARAP2, FZD10, TUBB1

Low expression (256):
CD101, KCNK9, MMD2, SLC67A1-AS, GLI1, IP6K3, CLEC3A, KCNK7, SLC6A5, PSIP1, TPH1, RHD, ESPN, C8B, ZSCAN1, CIMAP1A, TAL2, CAMK1G, DEAF1, C3orf36, ADGRG5, DEFB118, BRF2, CCR8, BCAM,
CLEC4GP1, APLN, SLC25A20, ISM1, FXR2, LRRC36, CACNA1F, TTC23L, DRC7, FGF21, SH2D5, CIROZ, COL11A2, SLC9B2, LOC730098, LRRC37A3, FREM1, TSPYL2, DTX3, INHA, PAX8, OR1F1, TMEM169, RANGRF, TBX20,
RAD54L2, ENPP2, PARP6, ADORA3, ZC3H11D, IGHM, PHF23, HLA-DRB6, BEST2, SIM1, GALNT8, CCL21, ADHFE1, ABCC8, FSD1L, SIPA1, BTNL3, ITGA7, ITGA11, ADPRHL1, COPZ1, RASGEF1B, CILP, PPP1R14D, B4GALNT1,
MYOCD, HAMP, DRC1, ARPIN, ESPNL, TRAV13-1, CACNA1I, DERL3, MBD1, SCN4A, HNF1A, SLC25A11, LOC100128374, TMCC2, IQCN, OGDH, LRFN4, TXNDC2, TIMM10B, KRT84, MOGAT1, PCDHGA10, LINC00851, WDR62, DVL2,
HEYL, TBXT, BTN2A2, RANBP10, SNAPC2, BARHL1, SLIT1, CCDC60, KIRREL3-AS3, LOC440028, HOXB1, NRSN2, CFAP157, ERC1, KLK7, KIT, PAK1, MAT1A, GUCY1B2, SMO, MSN, ZNF589, DNAI1, FBXL8, SLC5A5,
SLC12A3, HVCN1, LOC729296, SNHG32, AQP7, RFX5, LRRC75B, ZNF81, TEX44, HSD11B1L, LOC283194, CCDC106, C12orf75, FMN2, P2RX1, CASD1, KLF14, IL25, TMEM25, EVC, GIPC3, CLTCL1, INSL3, H2BC1, ACE,
PRDM11, TMEM239, NCR3, HSD17B14, RABEP1, HES7, IL33R, SLC25A18, ATP6V1B2, SLC23A2, SLC25A22, NMUR1, PRR34, HEATR9, CHIT1, UCN2, HAND2, VASN, PRKAR2A, GRIN2A, PSMD13, SCARF1, SPRR2A, TTTY10, UMOD,
FXYD1, PLCD4, SEC24B, DGLUCY, SCARNA17, CCL4, ADAM5, RGS14, CHST10, PHRF1, PDE4C, FBXL19, ZMYND10, DDIT3, TP53INP2, GMNC, LOC100506571, RIC8A, LOC648691, GPR75, IGHV3-9, POM121L12, TRIM3, LILRP2, FUZ,
TSSC4, PON1, MVD, SPACA4, EPOR, HTR4, ZP1, GLYR1, THEM4, CRYGB, COPS4, GARIN3, FNDC9, HLA-J, SPRY3, EDN2, SELENOK, ANKFY1, PFN1, NKX3-1, RCCD1, MN1, ZBTB37, SLC30A4, RHOA,
BTNL2, MELTF, MMP26, ATOH1, WDR93, DHX30, AOC4P, CRYAA, NR4A1, PRPH, FCER1G, GFRA2, CCDC169, CHRNB1, RUNDC3A, CNPY1, RAP1GDS1, CCR10, APOBEC1, TAF6, EPHX3, ARMC12, DHH, HCST, TCL1B,
CAMTA2, C11orf21, CHI3L2, CLEC4F, PCDHGA11, NAB2
